Fructose Mannose metabolism
Homo sapiens, INOH, ConsensusPathDB

Genes (30):
KHK, ALDOB, FBP1, ALDOA, GCK, PMM2, SORD, FCSK, HK2, GMPPA, PMM1, PGM2, GNPDA1, MPI, PFKFB2, ALDOC, HK3, GFPT2, GMDS, GPI, GMPPB, GFPT1, FBP2, PFKFB3, PFKFB1,
PFKFB4, HK1, FPGT, GFUS, AKR1B1
